Organism: Homo sapiens
Source: Enrichr library Jensen DISEASES
Set type: genes associated with a disease
Resource: http://diseases.jensenlab.org/

Genes (17):
NEK1, CRELD1, IL11RA, EVC2, EXOC4, IFT57, IFT80, EVC, DYNC2H1, TTC21B, IFT122, MKKS, WDR35, WDR19, TLL1, MID1, STK32B

Gene list: Ellis-Van Creveld syndrome
